Organism: Mus musculus
Source: miEAA, NPInter mature

microRNAs (7):
- mmu-miR-122-5p
- mmu-miR-135a-5p
- mmu-miR-135b-5p
- mmu-miR-1954
- mmu-miR-21a-3p
- mmu-miR-27b-3p
- mmu-miR-763

microRNA set: Esyt2
